Organism: Homo sapiens
Source: DSigDB
Evidence: ChEMBL activity

Targets (1):
- CCR5 (C-C motif chemokine receptor 5)

Compound: Maraviroc
